JIMT1 (part 1 of 2)
Homo sapiens, Harmonizome dataset CCLE Cell Line Gene CNV Profiles

Set type: cell line
Association: gene-cell line associations by copy number variation of gene across cell lines
Measurement: copy number variation by microarray

High copy number (1724):
OR52N1, PYY, MIR4422, GTF2H1, SPTY2D1, MROH7, BMAL1, HDAC5, DHX8, MYOD1, TMEM101, KCNC1, ROR1, MIR5095, TMEM86A, PPY, CFAP97D1, PTPN5, LRIG3, FLNB, MRGPRX4, MRGPRX3, MRGPRX2, UEVLD, G6PC3,
SOST, BTBD10, SAA3P, MPP3, MPP2, LDHC, LOC494141, ETV4, TTC4, PLPP3, NAGS, FAM215A, RASSF10, SLMAP, TSG101, CSRP3, DNM3, LDHA, SERGEF, USH1C, ZDHHC13, E2F8, CD300LG, MISFA, SAA2-SAA4,
MEOX1, LDHAL6A, SSBP3, LINC00958, SAA4, SAA2, SAA1, LSM12, ZNF385D, MROH7-TTC4, DUSP3, HPS5, BSND, TMEM61, MIR4426, PCSK9, PARS2, DHCR24, PABPN1L, SAAL1, TRAPPC2L, TPH1, NIT1, KLHDC9, B4GALT3,
PFDN2, UFC1, ARHGAP30, USF1, NECTIN4, DEDD, USP21, SLAMF7, PPOX, TSTD1, LY9, ITLN1, FCER1G, ITLN2, TOMM40L, MIR5187, APOA2, ADAMTS4, NDUFS2, NR1I3, F11R, CDT1, APRT, CD48, GALNS,
OR52E6, OR52N2, PIEZO1, PCP4L1, RASAL2-AS1, LOC730102, SEC16B, PTH, CREG1, CD247, POU2F1, CD244, GBP3, RETNLB, TRAT1, OR56A3, OR56A5, OR52E8, NAA50, USF3, CBFA2T3, LINC01205, DPPA4, FAR1, EFNA5,
GTF2B, RBMXL1, KYAT3, PKN2, GBP1, ZDHHC23, DRD3, ZNF80, QTRT2, CCDC191, GRAMD1C, ZNF782, LOC100132781, ZNF510, LOC441454, MICAL2, MIR568, PARVA, TIGIT, TEAD1, MRGPRX1, METTL13, TLE1, ZBTB20-AS1, OR52E4,
NT5DC2, UQCC5, STAB1, BRINP2, RASAL2, KANK4, L1TD1, DOCK7, USP1, IGSF22, INSC, CALCB, RRAS2, CALCA, USP24, LOC100507634, TESK2, LINC01144, TTC22, COPB1, FAM151A, CYP2R1, PSMA1, PDE3B, SPON1,
ESYT3, FAIM, CEP70, MIR4486, NAV2-AS4, NAV2-AS5, FANCF, SLC17A6, ANO5, GUCA1C, NABP1, CAVIN2, PCGEM1, GLS, STAT4, TMEFF2, INPP1, HIBCH, NIBAN2, STXBP1, NR1D1, ATP6V1A, LINC00488, C3orf85, DPPA2,
CRACDL, MYOC, BAZ2B, GBP7, GBP2, PRRC2C, TM2D2, HTRA4, SPATA31D5P, SPATA31D4, SPATA31D3, SPATA31D1, ADAM9, ACOT11, PIK3CB, SVIP, CCDC179, GAS2, OMD, OGN, NOL8, MIR488, ADAM32, NFIA, TM2D1,
MIR4694, LOC100126784, DBX1, ST3GAL6, STAT1, NEMP2, MFSD6, HTATIP2, SNORA81, SNORA4, SNORA63, MIR1248, ASTN1, VAMP4, PLEKHA2, GPR52, PRMT3, ATP10B, SLC6A5, ASPN, THRA, ACOXL, C1orf87, HOOK1, CYP2J2,
MIR4711, RC3H1, OMA1, TACSTD2, HSD52, JUN, JUN-DT, MYSM1, TEAD4, MRPS14, NAB1, MYO1B, CACYBP, TNN, FAM95A, ANKRD20A8P, TEKT4, LOC442028, ZNF514, ZNF2, MAL, MRPS5, PROM2, LOC440040, ECRG4,
UXS1, NCK2, RGPD3, ST6GAL2, RFC4, EIF4A2, A4GNT, DBR1, NME9, ARMC8, CLDN18, SNORA71C, SNORA71B, SNORA71A, SNORA71E, SNORA60, SNHG17, SNHG11, SNORA71D, ZC3H8, ZC3H6, RGPD8, MERTK, TMEM87B, ANAPC1,
FBLN7, SULT1C3, BCL2L11, MED24, CSF3, LOC285000, PATJ, CFAP57, SERPINC1, SNORD47, SNORD44, SNORD81, SNORD80, ZBTB37, GAS5, SNORD77, SNORD74, SNORD75, SNORD78, SNORD79, SNORD76, GAS5-AS1, AGPAT5, PLXDC1, ARL5C,
STAC2, RALGAPB, SRSF7, GALM, MRAS, TULP3, PLGLA, DZIP1L, IL1A, IL1B, IL36RN, IL36A, IL36B, IL38, IL37, IL36G, MIR4267, MPG, MORC1, SOWAHC, SEPTIN10, MIR214, DNM3OS, MIR3120, MIR199A2,
FRMD4A, TNFSF4, TNFSF18, LOC100506023, SUCO, SLC20A1, FLJ42351, CHCHD5, POLR1B, TTL, SLC5A7, SULT1C2, SULT1C4, SULT1C5P, MRPS9, CENPP, TSLIG2, TRIM43B, LOC100506844, ATP23, CACNB1, RPL19, NAV2, FAHD2A, KCNIP3,
CLK1, PPIL3, PRDX6, CENPL, SLC9C2, LIMS1, C1orf105, PIGC, KLHL20, CCDC80, RASEF, CKAP2L, NSD3, LETM2, PLPP5, DARS2, DDHD2, GBP4, IL20RB, TACC1, LINC03042, SLC35G2, NCK1, FASLG, TTC39C,
LAMA3, KIF5A, CCDC138, RANBP2, EDAR, DPP10-AS1, PSMD3, GSDMA, LRRC3C, FHL2, LOC100507140, AOX1, BZW1, AOX2P, GCC2, LOC730159, WFDC8, ANKRD45, TGFBR1, WFDC6, SPINT3, EPPIN, EPPIN-WFDC6, ALG2, SEC61B,
WFDC9, WFDC10A, WFDC11, ZSWIM1, SPATA25, NEURL2, WFDC3, DNTTIP1, UBE2C, ZSWIM3, WFDC10B, WFDC13, PLTP, CTSA, PCIF1, ACOT8, TNNC2, COL15A1, SNX21, MALL, NPHP1, MTLN, LOC100507334, PSD4, UBQLN1,
LUC7L, IDNK, WFDC2, ANP32B, MIR4266, SH3RF3-AS1, MIR4265, PIP4K2C, GPR45, TGFBRAP1, GALNT12, ANKS6, CTDSP2, MIR26A2, GABRA5, PAX8-AS1, SATL1, APOOL, LMCD1, SLC35H1, CDH22, ZNF334, ZNF663P, OCSTAMP, ELMO2,
MKRN7P, LRRC8C-DT, LRRC8C, GEMIN8P4, LRRC8D, GBP5, GBP1P1, LRRC8B, GBP6, TUT7, ISCA1, MMP9, DDX18, INSIG2, CD40, C9orf153, SYS1-DBNDD2, DBNDD2, SYS1, TP53TG5, SLC13A3, SLC2A10, TP53RK, PIGT, SH3RF3,
SPINT4, LOC100499194, TDRD7, TMOD1, HEMGN, TRMO, XPA, NCBP1, LOC286359, TRIM14, NANS, FOXE1, LINC01191, CIMAP2, B4GALNT1, ARHGEF25, SLC26A10P, DTX3, NELL1, LOC100507205, CREG2, RFX8, MARCO, EN1, ORMDL3,
LUZP2, FBXL20, MED1, AVIL, EEF1AKMT3, TSFM, METTL1, CYP27B1, MATN4, RBPJL, SDC4, NPRL3, NUTM2G, ZNG1B, ZNF326, GSDMB, ZNF335, HNRNPK, QNG1, RMI1, MIR7-1, CCDC93, GKAP1, SLC71A3P, CTSV,
GAS2L1P2, STX17, ERP44, STX17-AS1, FRMD3, CCDC180, TSTD2, IL1R1, AGTPBP1, IL1R2, TBC1D2, SNORD89, CNOT11, RNF149, MIR5696, R3HDML, TMEM182, SLC67A2, CORO2A, OSER1-DT, JPH2, OSER1, NTM, IL36R, GOLM1,
AGAP2, OS9, TSPAN31, MARCHF9, AGAP2-AS1, CDK4, CABLES1, SLC9A2, HABP4, LGALS9, IL33R, SLC12A5, PPP1R2B, SGCD, SLC28A3, PAX8, RAG1, RAG2, TRAF6, IFTAP, STK4-DT, TOMM34, YWHAB, PABPC1L, LOC441455,
PRXL2C, SLPI, RIMS4, KCNK15, CCN5, LOC440173, LOC494127, GAS1, LINC02872, LOC100506834, LOC100499484, SUGT1P4-STRA6LP-CCDC180, ACTR3, MIR4782, SLC35F5, IL1RN, ADA, PKIG, MIR3646, CTSL3P, MIR4522, WSB1, IL18RAP, MIR4772, CTSL,
SLC9A4, TTPAL, SERINC3, HNF4A, GDAP1L1, FITM2, COMMD9, MIR3973, LDLRAD3, PRR5L, GABBR2, TIMD4, LINC01260, HAVCR1, HAVCR2, NAA35, CRYBA1, WFDC5, KCNS1, STK4, LOC389765, ZNF367, CDC14B, KSR1, LOC158434,
HSD17B3, SLC35D2, HBM, HBA1, HBA2, HBQ1, MIR4791, IL18R1, NCOA5, WFDC12, PI3, LMCD1-AS1, SEMG2, LYRM9, NOS2, SEMG1, LSM11, ATP13A3-DT, THG1L, SOX30, NIPAL4, L3MBTL1, SGK2, IFT52, GTSF1L,
SRSF6, MYBL2, PPY2P, PDIA6, DAPK1, MIR4670, ATP6V1C2, NOL10, RNU6-16P, SPATA31E1, CTSLP8, LOC392364, MIR3616, KCNF1, TBC1D3P5, MAP4K4, LRRC4C, TMEM44-AS1, TMEM44, GARIN3, MED7, ITK, CYFIP2, FNDC9, NTRK2,
ODC1, SNORA80B, KCNMB4, NUFIP2, LINC00092, CIMIP5, LOC158435, SLC66A3, FLJ33534, RIOK3, SLC35D4, MYO18A, KCNH8, S1PR3, FJX1, TRIM44, C5orf52, CLINT1, INVS, NR4A3, ADAM19, PAMR1, SPIN1, MIR610, LOC286238,
NXNL2, MIR4289, KIF18A, LOC100128361, ANKRD19P, BICD2, IPPK, LINC01501, DIRAS2, SCARNA3, PYY2, NLK, MIR4429, CKS2, MIR3153, SECISBP2, MIR4290, LOC286370, SPATA31C2, SHC3, CDK20, ZPBP2, SATB1, LINC00475, NPC1,
LOC100128076, ANKRD29, KIF27, TBC1D8, IARS1, SNORA84, MIR3651, SEMA4D, SPTLC1, CDK12, NRG1-IT3, CNOT2, UNQ6494, ERCC6L2-AS1, KRT18P55, LOC100507346, PIPOX, STARD7-AS1, BDNF, MIR2278, USP15, TOX2, COP1, MIR1343, APIP,
GADD45G, ZNF484, FGD3, MIR3074, MIR24-1, MIR27B, MIR23B, NINJ1, SUSD3, CARD19, WNK2, NFIL3, MIR3910-1, MIR3910-2, LOC100129316, MIR4732, MIR451B, MIR451A, MIR144, AUH, CTNNA2, FBP1, FBP2, SNORD4B, SNORD4A,
TLCD1, SNORD42B, SNORD42A, RPL23A, RAB34, PTPRB, MIR4291, RMC1, SEZ6, MIR4435-2HG, IL12B, GPAT2, UBLCP1, LOC285627, HPCAL1, NEUROD2, SEPTIN14P20, MIR634, DIAPH2, ERCC6L2, ASTL, DUSP2, ADRA2B, CIAO1, TMEM127,
STARD7, ARHGAP12, SLC1A2, PDHX, SETMAR, FAM120AOS, FAM120A2P, DHRS13, FLOT2, MIR3714, ECM2, ERAL1, PHF12, FAM222B, RNF145, FANCC, NUTM2F, PROCA1, ZNF169, TRAF4, BARX1, NEK8, PTPDC1, MIR4790, LOC285626,
TMEM97, IFT20, DAZL, FAM120A, FGFR1, FAHD2CP, METTL15, SPARC, ARL8B, EDEM1, PPP1R1B, E2F6, TAFA2, SEBOX, MIR4723, VTN, VMA12, SNRNP200, PLCL2, GABRG3, LIN7C, BDNF-AS, CD44, CDH8, TMEM131,
MSTN, LOC441601, NTSR2, LOC646813, GREB1, MIR4262, MIRLET7F1, MIRLET7A1, MIRLET7D, SUMF1, LOC339862, LINC02603, SDF2, SUPT6H, CACNG5, ROR2, TNR, FSHB, EBF1, EGOT, BHLHE40-AS1, C12orf56, BHLHE40, CROCCP2, TBC1D5,
ATOX1, DPH3, OXNAD1, BAG4, LSM1, SLC13A2, SARM1, POLDIP2, TNFAIP1, ITPRIPL1, NCAPH, CCDC34, LGR4, LOC100132077, ZNF703, RCSD1, MPZL1, TAF7L, CENPI, TIMM8A, DRP2, RAB9B, HNRNPKP3, MIR3125, MPC2,
LOC100131496, BLTP2, SPAG5-AS1, SPAG5, RSKR, ALDOC, ARL14EP, NTSR1, EIF3M, PHF2, WT1-AS, LINC00029, LINC01056, LRATD1, RFTN1, XPOT, MIR129-2, AOPEP, ARID5A, KANSL3, LINC00570, COLQ, MIR4270, METTL6, EAF1,
ROCK2, HELB, IRAK3, STAR, ASH2L, CSTF2, MARVELD3, ITPR1, NEURL3, ZNF821, IST1, ATXN1L, DHODH, PKD1L3, SNORA70D, PHLPP2, SNORD71, HACL1, API5, AP1G1, HELZ2, LINC00659, EIF4EBP1, ARMCX5, TMSB15A,
NXF4, GPRASP2, GPRASP1, ARMCX5-GPRASP2, GPRASP3, HNRNPH2, GLA, PLP1, PCMTD2, OGFR, MRGBP, COL9A3, DPH3P1, TCFL5, SH3BP5-AS1, COL6A4P1, NR2C2, CAPN7, RBSN, FGD5-AS1, MRPS25, DIDO1, SH3BP5, BHLHE23, ZCCHC18,
LOC286437, GID8, LPIN1, SLC17A9, GOT1L1, GPR161, TIPRL, SFT2D2, LOC100506474, SLC71A2, TRIB2, CACNG4, KCNA4, FGD5, DCAF6, TTC17, FOXN1, PIGS, UNC119, PPDPF, HAR1B, LINC00494, HAR1A, MIR124-3, SLC46A1,
SOX18, ALKAL2, ACP1, C20orf204, TMEM18, RCN1, WT1, MUC15, FNDC11, PTK6, SRMS, VWA3B, RGS19, LKAAEAR1, LOC90784, NPBWR2, PRPF6, ZNF512B, SAMD10, UCKL1-AS1, SLC5A12, LINC00606, MIR670, FGGY, LINC03147,
EEF1A2, NRG1, LINC02389, TCEA2, TCAP, PNMT, STARD3, MPPED2, MIR4779, MRPL35, PRKCA, NOX1, SYTL4, TNMD, SRPX2, BBOX1, MIR563, MIR4326, ARFGAP1, HRH1, TRIM43, FIBIN, SLC6A6, MYT1, CHRNA4,
FLJ16779, CCDC38, MIR4261, YTHDF1, ADGRA2, BRF2, LOC728024, CCDC174, SNORD94, RAB40AL, TCEAL6, BEX5, LINC00630, ANKRD28, NXF5, TCEAL2, ZMAT1, RPL36A-HNRNPH2, ARMCX6, ARMCX4, ARMCX1, BTK, RPL36A, BEX1, TMEM31,
GLRA4, C21orf91, CSE1L, RAB11FIP1, BTD, ADRB3, CACNA1C-IT3, SH3YL1, FAM199X, ESX1, FAM110C, TAF1B, MIR885, SEC13, GHRLOS, GHRL, LINC00852, SYT13, IMMP1L, SLC19A2, CCDC181, BLZF1, LOC63930, MIR557, LOC100505918,
XCL2, XCL1, CACNG1, NKAIN4, BIRC7, MIR3196, DNAJC24, TBX19, ANKRD36BP1, PAX6, XPC, SCYL3, LSM3, METTL18, C21orf91-OT1, ADCY10, GMEB2, SNORD12C, SNORD12B, ZFAS1, SNORD12, DDX27, ZNFX1, CHCHD4, STAU1,
TMEM43, LOC100507384, CHST1, ATP1B1, LRRN1, DCDC1, SLC16A7, TPD52L2, ABHD16B, MIR647, MIR1914, UCKL1, CCDC73, PRRG4, MIR941-3, MIR941-2, MIR941-1, MIR941-4, DNAJC5, EYA2, ZGPAT, SNORD67, COL20A1, SLC6A11, SLC6A1-AS1,
NBPF1, SLCO4A1-AS1, SLCO4A1, PSMA7, TBK1, SS18L1, LSM14B, PTCD3, MTG2, MIR548Z, MIR548C, LEMD3, ST3GAL4, LLPH, TMBIM4, GRM7, ZMYND8, MIRLET7C, MIR99A, IMMT, CACNA1C-AS1, TSPAN6, MIR548AN, PAX6-AS1, GRIP2,
CHODL, ARMCX2, ARMCX3, NXF3, TCEAL3, TCEAL1, TCEAL4, MORF4L2-AS1, MORF4L2, LINC00312, MAP1LC3B, BRK1, MIR133A2, MIR1-1HG, FAM90A1, FAM86FP, MIR1-1, CRMA, N4BP1, C16orf95, NCOA3, KCNQ2, MIR1257, TRABD2A, CACNA1C-AS4,
FIRRM, FAM194C, FUNDC2P2, LRP4, SUCLG1, FBXO31, DNAH6, NTMT2, MIR3119-1, MIR3119-2, F5, SELP, SELL, TRNT1, CRBN, IL5RA, TBC1D30, CYS1, KLF11, LINC02716, ST3GAL5, LRP4-AS1, CREB3L1, RAD18, ELP4,
PREX1, LINC00940, MIR3649, DCP1B, WNT5B, SSUH2, MIR5582, SLC6A1, CAV3, OXTR, CPSF3, ITGB1BP1, IAH1, PGAP3, HRH3, ARFRP1, LOC400548, CIBAR2, TNFRSF6B, LINC00311, LOC727710, MIR5093, FREY1, MAPK8IP1, TGOLN2,
CRY2, RTEL1-TNFRSF6B, RTEL1, STMN3, REEP1, LHFPL4, PCDH19, PEX16, LARGE2, RRM2, PHF21A, SEC14L1P1, ALKBH3-AS1, LINC00942, POLR3K, FGD5P1, FBXL14, HBZ, TATDN2, ERLIN2, PLPBP, ABCC11, LINC01549, AA06, MAF,
LOC100506274, GRASLND, CMPK2, RSAD2, RNF144A, FANCD2OS, LOC401052, CIDECP1, FANCD2, PRDM11, LOC221122, TP53I11, ALKBH3, TOM1L1, COX11, IKZF3, UBE2V1, TMSB10, MIEN1, MIR4728, GRB7, VGLL4, TSPAN18, PEDS1-UBE2V1, PEDS1,
PACSIN3, LIME1, SLC2A4RG, MTCH2, SELE, SLC39A13, RAPSN, PSMC3, CELF1, SLC35C1, CHRM4, DGKZ, MIR4688, MDK, MIR3160-1, MIR3160-2, KCNB1, KLHDC4, SLC7A5, JPH3, EMC3, CA5A, GNS, ARFGAP2, GRHL1,
LINC01142, GORAB, BANP, ALX4, QSER1, HDAC11, LRTM2, LINC00626, DPT, WNT7A, NUP210, MIR3680-1, MIR3680-2, ADAM17, MSRB3, MIR125B2, ZDHHC7, MIR3182, MIR4758, ATP2B2, CD82, LONP2, PTGIS, TPRXL, SIAH1,
LOC100507577, C11orf96, EXTL2, ACCSL, MKRN2, MIR5189, CXADR, ZFPM1, MST1P2, SLC25A53, KIAA0513, SRGAP3, ERBB2, POLR1A, RBBP8NL, BEX4, BEX2, BEX3, TCEAL9, TCEAL7, PRRX1, IRAK2, ARFGEF2, BTG3, STXBP4,
TAMM41, LOC100287036, YWHAQ, EPHA1-AS1, TRERNA1, SNRNP25, SULF2, MKRN2OS, TSEN2, RPS21, CABLES2, TMEM40, SPATA2, SPI1, CCL2, CCL7, TIMP4, PPARG, CCL11, DYNLRB2, KIFAP3, PTPMT1, KBTBD4, FAM180B, NDUFS3,
C1QTNF4, SYN2, MYBPC3, ADNP, BCAS4, DPM1, KCNG1, ADIPOR2, MOCS3, HARBI1, PRRT3-AS1, CRELD1, PRRT3, VHL, RASSF3, LOC284950, ATOH8, RNF114, ZCCHC14, KCMF1, XRCC6P5, THUMPD3-AS1, THUMPD3, SETD5, BRPF1,
OGG1, CAMK1, TADA3, ARPC4, ZBTB46, HSD17B12, CYBA, IL17C, MVD, DEPDC7, SLC30A7, DPH5, S1PR1, NME2, NME1-NME2, NME1, ELMOD3, CAPG, RETSAT, FBLN2, RNF122, WIF1, CRISPLD2, OSBPL2, RPSAP52,
TCF7L1, DPYD, DUSP26, CNTN4-AS2, KIF2B, LOC400940, ACCS, EXT2, ZNF469, RHBDF1, DDB2, NR1H3, ACP2, GNLY, GATA5, SH2D6, TCEAL5, MADD, TCEAL8, MTMR14, LINC00487, FOXF1, KLHL36, VAMP8, FENDRR,
AGBL2, COTL1, RPL32, SNORA7A, CAND2, SLC9A8, LMO2, CCL8, ANO3, SFTPB, CIDEC, JAGN1, IL17RE, CCL13, IL17RC, CPNE9, ATG13, AMBRA1, CSTPP1, HSBP1, USP10, GUSBP4, CLMB, MIR1910, MIR645,
LINC00299, GINS2, COX4I1, ADRM1, ID2, CKAP5, GSE1, LINC02089, LAMA5, SNAI1, ARPC4-TTLL3, TTLL3, RPUSD3, TAF4, HSDL1, DNAAF1, IQSEC1, CACNA2D4, OSGIN1, MTHFSD, FOXL1, FOXC2, FLJ30679, HSD17B2, SILC1,
RNF166, RAD52, ZNF408, LINC00620, VAMP5, TMEM150A, C2orf68, RNF181, USP39, LOC100129617, VCAM1, FNBP4, LINC01349, SNAI3, SNAI3-AS1, MIR4722, CTU2, LINC01304, XKRX, TEFM, HMGA2, SYCE1L, ENPEP, B4GALT5, GRIP1,
F2, RAB40A, LOC146513, LINC00917, MEAK7, C1QTNF2, MAT2A, LOC100630918, GGCX, CTAGE15, CSTF3-DT, CCL1, RIPOR3, ARHGAP1, EMC8, PARD6B, WFDC1, KCNG4, MIR99AHG, MIR646HG, LINC00294, TCP11L1, OPRL1, MBTPS1, TAF1C
